Organism: Homo sapiens
Source: Enrichr library Rummagene transcription factors
Set type: gene sets mined from supplementary tables of open-access papers
Resource: https://rummagene.com/

Genes (68):
ANAPC11, ASPM, ATP1A1, ATXN2L, BOC, CADM1, CCNG2, CHD3, CLMN, CNTNAP2, CPE, DDX19B, DIAPH1, DLL1, DYNC1I2, ELF1, EP300, ERBB3, EXOC6, EZR, FBXO32, FGD5, FIZ1, FZD3, GADD45G,
GNAS, GPC3, GPRC5C, HIPK3, HOXA9, HP1BP3, ID2, ID4, IP6K2, KCNMA1, KIAA0232, KRT18, LBR, LIPG, MRPL23, MYO1B, NNT, NOTCH3, NREP, PLCH1, PPP1CB, PRICKLE1, PRPS2, PTPN4, RARB,
RASGRP1, RPS6KA6, RUNX1T1, SLC44A1, SLC7A8, SMAD6, SPTBN1, STRA6, TM7SF2, TMEM248, TMEM54, TMX4, TOMM6, WFDC2, WLS, WNT6, ZFP36L1, ZMYND11

Set: PMC8390679-41467 2021 25186 MOESM5 ESM.xlsx-ISL1-Unnamed 6 ISL1
Study: PMC8390679
